Disease: megalocornea
Species: Homo sapiens
Database: Rat Genome Database disease ontology annotations
Description: A corneal disease that is characterized by a bilaterally enlarged corneal diameter without an increase in intraocular pressure and that has material basis in mutation in the CHRDL1 gene.
Identifier: DOID:0060305
Synonyms: anterior megalophthalmos; congenital anterior megalophthalmia; MGC1; MGCN
Parent terms: is a X-linked recessive disease; is a corneal disease; is a Hereditary Eye Diseases
Child terms with annotated genes: Microspherophakia and/or Megalocornea, with Ectopia Lentis and with or without Secondary Glaucoma (1)
Evidence codes: EXP inferred from experiment; IAGP association of genotype and phenotype

Genes annotated directly (10):
- CACNA1C (calcium voltage-gated channel subunit alpha1 C): IAGP from ClinVar
- CHRDL1 (chordin like 1): EXP from CTD; IAGP from ClinVar; IAGP from OMIM; 3 more
- COL11A1 (collagen type XI alpha 1 chain): IAGP from ClinVar PMID:25741868
- COMMD8 (COMM domain containing 8): IAGP from ClinVar PMID:25741868
- CYP1B1 (cytochrome P450 family 1 subfamily B member 1): IAGP from ClinVar PMID:25741868
- KMT2D (lysine methyltransferase 2D): IAGP from ClinVar
- LTBP2 (latent transforming growth factor beta binding protein 2): IAGP PMID:22025892
- MAP3K7 (mitogen-activated protein kinase kinase kinase 7): IAGP from ClinVar PMID:25741868
- NFIX (nuclear factor I X): IAGP from ClinVar PMID:25741868
- SET (SET nuclear proto-oncogene): IAGP from ClinVar PMID:25741868
